mushroom body vertical lobe
Drosophila melanogaster, Alliance of Genome Resources curated wild-type expression

Bundle of Kenyon cell projections that arises from the anterior end of the pedunculus and projects dorsally. It consists of two components: the alpha lobe and alpha' lobe.

Identifier: FBbt:00005407
Synonyms: dorsal lobe of mushroom body; vertical branch of mushroom body; vertical lobe of mushroom body; VL
Parent terms: is a synaptic neuropil domain; is a mushroom body neuropil subdivision; part of lobe system of mushroom body
Child terms with annotated genes: vertical lobe of adult mushroom body (50); vertical lobe of larval mushroom body (5)

Genes expressed here (7):
- dlg1 (discs large 1): (third instar larval stage, immunohistochemistry) PMID:18501681
- prt (portabella): (third instar larval stage, immunohistochemistry) PMID:22017990
- VGlut (Vesicular glutamate transporter): (wandering third instar larval stage, immunohistochemistry) PMID:18302156
- ced-6 (ced-6): (prepupal stage P3, immunohistochemistry) PMID:16772168; (prepupal stage P3, RNA in situ) PMID:16772168
- drpr (draper): (prepupal stage P3, immunohistochemistry) PMID:16772168
- DAAM (Dishevelled Associated Activator of Morphogenesis): (prepupal stage, immunohistochemistry) PMID:26180192; (pupal stage P7, immunohistochemistry) PMID:26180192; 23 more
- ple (pale): (adult stage, in situ reporter) PMID:24239353

Further genes annotated to more specific terms (48):
- scrib (scribble)
- dpr10 (defective proboscis extension response 10)
- Tdc2 (Tyrosine decarboxylase 2)
- DAT (Dopamine transporter)
- drk (downstream of receptor kinase)
- Ent2 (Equilibrative nucleoside transporter 2)
- gish (gilgamesh)
- mir-let7 (let-7)
- yin (yin)
- DCP2 (Decapping protein 2)
- amn (amnesiac)
- 14-3-3epsilon (14-3-3epsilon)
- Ir68a (Ionotropic receptor 68a)
- Fas2 (Fasciclin 2)
- Gprk2 (G protein-coupled receptor kinase 2)
- TER94 (Transitional endoplasmic reticulum 94)
- Pka-R2 (Protein kinase, cAMP-dependent, regulatory subunit type 2)
- lilli (lilliputian)
- Oamb (Octopamine receptor in mushroom bodies)
- hec (hector)
- nemy (no extended memory)
- orb2 (orb2)
- drl (derailed)
- sNPF (short neuropeptide F precursor)
- Dop1R2 (Dopamine 1-like receptor 2)
- lncRNA:let7C (let-7 Complex)
- Rdl (Resistant to dieldrin)
- Sema1a (Semaphorin 1a)
- fru (fruitless)
- Nrg (Neuroglian)
- Mef2 (Myocyte enhancer factor 2)
- Tab2 (TAK1-associated binding protein 2)
- rut (rutabaga)
- ChAT (Choline acetyltransferase)
- Eaat2 (Excitatory amino acid transporter 2)
- ey (eyeless)
- 14-3-3zeta (14-3-3zeta)
- trio (trio)
- rsh (radish)
- Pka-C1 (Protein kinase, cAMP-dependent, catalytic subunit 1)
- Optix (optix)
- Delta (delta)
- scb (scab)
- neur (neuralized)
- Drl-2 (Derailed 2)
- Nmdar1 (NMDA receptor 1)
- Slob (Slowpoke binding protein)
- for (foraging)
